Organism: Rattus norvegicus
Source: miEAA, GO Annotations indirect mature

microRNAs (1):
rno-miR-30e-5p

microRNA set: positive regulation of the force of heart contraction by epinephrine (GO:0003059)
